Transcription factor: ASH2L (ASH2 like, histone lysine methyltransferase complex subunit) (part 3 of 3)
Species: Homo sapiens
Database: TFLink, small- and large-scale evidence

Targets, continued:
REPS1, RER1, RERE, RERG, RESF1, REST, RETREG2, RETSAT, REV1, REV3L, REXO1, REXO2, REXO4, REXO5, RFC1, RFC2, RFC3, RFC4, RFESD, RFFL, RFK, RFLNA, RFT1, RFWD3, RFX1,
RFX2, RFX3, RFX5, RFX7, RFXANK, RFXAP, RGL1, RGL2, RGL4, RGP1, RGS12, RGS14, RGS2, RGS20, RGS3, RGS5, RGS7, RGS9, RGS9BP, RHBDD1, RHBDD3, RHBDL2, RHBG, RHCE, RHCG,
RHEB, RHEBL1, RHEX, RHNO1, RHOC, RHOG, RHOH, RHOQ, RHOT1, RHOT2, RHPN1, RHPN2, RIBC1, RIBC2, RIC1, RIC3, RIC8B, RICTOR, RIDA, RIF1, RIGI, RIIAD1, RIMBP2, RIMOC1, RIMS2,
RIN2, RING1, RINL, RINT1, RIOK2, RIPK2, RIPK4, RIPOR1, RIPOR2, RIPPLY2, RIT1, RITA1, RLF, RLIG1, RLIM, RMC1, RMDN1, RMI1, RMI2, RMND1, RMND5A, RMND5B, RMP64, RNASE11, RNASE12,
RNASE4, RNASEH1, RNASEH2A, RNASEH2B, RNASEH2C, RNASEK, RNASEK-C17orf49, RND1, RND2, RNF10, RNF103, RNF11, RNF113A, RNF114, RNF115, RNF121, RNF122, RNF123, RNF125, RNF126, RNF13, RNF130, RNF139, RNF14, RNF141,
RNF144B, RNF145, RNF146, RNF149, RNF151, RNF157, RNF166, RNF167, RNF168, RNF169, RNF170, RNF181, RNF182, RNF185, RNF186, RNF19A, RNF19B, RNF2, RNF20, RNF212, RNF215, RNF216, RNF217, RNF220, RNF222,
RNF223, RNF224, RNF225, RNF26, RNF31, RNF32, RNF34, RNF38, RNF43, RNF6, RNF7, RNFT1, RNFT2, RNGTT, RNH1, RNMT, RNPC3, RNPEPL1, RNPS1, RO60, ROCK1, ROCK2, ROGDI, ROMO1, ROPN1B,
ROPN1L, RORA, RORB, RORC, ROS1, RP1, RP2, RP9, RPA2, RPA3, RPAIN, RPAP1, RPAP2, RPAP3, RPE, RPF1, RPF2, RPGR, RPGRIP1, RPGRIP1L, RPIA, RPL10A, RPL11, RPL12, RPL13,
RPL13A, RPL14, RPL15, RPL17, RPL17-C18orf32, RPL18, RPL18A, RPL19, RPL21, RPL22, RPL22L1, RPL23, RPL23A, RPL24, RPL26, RPL26L1, RPL27, RPL27A, RPL29, RPL3, RPL30, RPL31, RPL32, RPL34, RPL35,
RPL35A, RPL36, RPL36A, RPL36A-HNRNPH2, RPL36AL, RPL37, RPL38, RPL39, RPL3L, RPL4, RPL41, RPL5, RPL6, RPL7, RPL7A, RPL7L1, RPL8, RPL9, RPLP0, RPLP1, RPLP2, RPN1, RPN2, RPP14, RPP21,
RPP25L, RPP38, RPRD1A, RPRD1B, RPRD2, RPRM, RPS10, RPS10-NUDT3, RPS11, RPS12, RPS13, RPS14, RPS15, RPS15A, RPS16, RPS17, RPS18, RPS19, RPS19BP1, RPS2, RPS20, RPS21, RPS23, RPS24, RPS25,
RPS26, RPS27, RPS27A, RPS29, RPS3, RPS3A, RPS4X, RPS4Y1, RPS5, RPS6, RPS6KA2, RPS6KA3, RPS6KA5, RPS6KB1, RPS6KB2, RPS6KC1, RPS6KL1, RPS7, RPS9, RPSA, RPTOR, RPUSD2, RPUSD4, RRAGA, RRAGB,
RRAGC, RRAGD, RRAS, RRAS2, RRBP1, RREB1, RRM1, RRM2B, RRP1, RRP12, RRP15, RRP1B, RRP36, RRP7A, RRP8, RRP9, RRS1, RSAD2, RSBN1, RSBN1L, RSF1, RSL1D1, RSL24D1, RSPH1, RSPH14,
RSPH4A, RSPH6A, RSPRY1, RSRC1, RSRC2, RSRP1, RSU1, RTBDN, RTCA, RTCB, RTEL1, RTEL1-TNFRSF6B, RTF1, RTF2, RTKN2, RTL10, RTL8C, RTN1, RTN2, RTN3, RTN4, RTN4IP1, RTP4, RTRAF, RTTN,
RUBCN, RUFY1, RUFY3, RUNDC1, RUNDC3A, RUNX1T1, RUNX3, RUVBL1, RUVBL2, RWDD1, RWDD2B, RWDD3, RWDD4, RXFP3, RXFP4, RXRB, RXYLT1, RYBP, RYK, S100A1, S100A11, S100A6, S100A9, S100PBP, S1PR1,
S1PR3, SAAL1, SAC3D1, SACK1F, SACK1G, SACM1L, SAE1, SAFB, SAFB2, SAMD10, SAMD11, SAMD15, SAMD4B, SAMD8, SAMD9, SAMHD1, SAMM50, SAMTOR, SANBR, SAP130, SAP18, SAP30, SAP30L, SAPCD2, SAR1B,
SARNP, SARS1, SARS2, SART1, SART3, SASH1, SASS6, SAT2, SATB1, SAV1, SAXO1, SAXO2, SAXO4, SAXO6, SBDS, SBK1, SBNO1, SBNO2, SBSPON, SC5D, SCAF1, SCAF11, SCAF4, SCAF8, SCAI,
SCAMP1, SCAMP2, SCAMP3, SCAMP4, SCAP, SCAPER, SCARB1, SCARB2, SCCPDH, SCFD1, SCFD2, SCG3, SCGB2A1, SCGB2B2, SCGN, SCLT1, SCLY, SCML1, SCN3B, SCN7A, SCN8A, SCNM1, SCNN1A, SCNN1G, SCO1,
SCOC, SCRN2, SCRN3, SCYL1, SCYL2, SDAD1, SDC1, SDCBP, SDCCAG8, SDE2, SDF2, SDF4, SDHA, SDHAF1, SDHAF2, SDHAF3, SDHAF4, SDHC, SDHD, SDK1, SDK2, SDR39U1, SDR42E1, SEC11A, SEC11C,
SEC13, SEC14L1, SEC14L5, SEC16A, SEC22A, SEC22B, SEC22C, SEC23A, SEC23B, SEC23IP, SEC24A, SEC24B, SEC24C, SEC24D, SEC31A, SEC61A1, SEC61A2, SEC61B, SEC61G, SEC62, SEC63, SECISBP2, SECISBP2L, SECTM1, SEH1L,
SEL1L, SELENBP1, SELENOF, SELENOH, SELENOI, SELENOK, SELENOP, SELENOT, SELL, SEM1, SEMA3A, SEMA3C, SEMA3E, SEMA4B, SEMA4C, SEMA5A, SEMA6A, SEMG2, SENP1, SENP2, SENP5, SENP7, SEPHS1, SEPSECS, SEPTIN1,
SEPTIN10, SEPTIN2, SEPTIN5, SEPTIN7, SEPTIN8, SEPTIN9, SERAC1, SERBP1, SERF2, SERGEF, SERINC1, SERINC3, SERINC4, SERINC5, SERP1, SERPINA1, SERPINA11, SERPINA6, SERPINE1, SERPINF2, SERPINI1, SERTAD2, SERTAD3, SERTAD4, SESN1,
SESN2, SESTD1, SET, SETBP1, SETD1A, SETD1B, SETD2, SETD3, SETD4, SETD5, SETD6, SETD9, SETDB1, SETDB2, SETMAR, SETX, SEZ6L2, SF1, SF3A1, SF3A3, SF3B1, SF3B2, SF3B3, SF3B4, SF3B5,
SF3B6, SFMBT1, SFPQ, SFR1, SFSWAP, SFT2D1, SFT2D2, SFTPA2, SFXN2, SFXN4, SFXN5, SGCE, SGF29, SGK1, SGK2, SGK3, SGMS1, SGMS2, SGO1, SGPP1, SGSM1, SGSM2, SGTA, SGTB, SH2B1,
SH2D4A, SH2D5, SH2D6, SH2D7, SH3BGR, SH3BGRL2, SH3BP1, SH3BP4, SH3BP5, SH3BP5L, SH3D19, SH3GL1, SH3GL3, SH3GLB1, SH3KBP1, SH3PXD2B, SH3RF2, SH3YL1, SHANK2, SHARPIN, SHB, SHBG, SHC1, SHC4, SHCBP1,
SHF, SHFL, SHH, SHISA3, SHKBP1, SHLD1, SHLD2, SHLD3, SHMT1, SHMT2, SHOC2, SHPK, SHPRH, SHQ1, SHROOM3, SI, SIAH1, SIAH2, SIDT1, SIDT2, SIGIRR, SIK2, SIK3, SIKE1, SIL1,
SIM2, SIN3B, SIPA1, SIPA1L1, SIPA1L3, SIRAL1, SIRT1, SIRT2, SIRT3, SIRT4, SIRT6, SIT1, SIVA1, SIX3, SIX4, SKA1, SKA2, SKA3, SKAP2, SKIC2, SKIC3, SKIC8, SKIDA1, SKP1, SKP2,
SLA, SLAIN1, SLAIN2, SLAMF1, SLBP, SLC10A7, SLC11A2, SLC12A2, SLC12A5, SLC12A6, SLC12A9, SLC15A3, SLC15A4, SLC16A10, SLC16A11, SLC16A6, SLC16A7, SLC17A4, SLC17A5, SLC17A7, SLC17A9, SLC18A1, SLC18A2, SLC18B1, SLC19A2,
SLC1A4, SLC20A2, SLC22A15, SLC22A17, SLC22A2, SLC22A23, SLC22A24, SLC22A31, SLC24A1, SLC24A3, SLC25A11, SLC25A12, SLC25A13, SLC25A16, SLC25A18, SLC25A19, SLC25A24, SLC25A25, SLC25A26, SLC25A27, SLC25A28, SLC25A3, SLC25A32, SLC25A33, SLC25A35,
SLC25A36, SLC25A37, SLC25A38, SLC25A4, SLC25A40, SLC25A44, SLC25A46, SLC25A51, SLC25A53, SLC25A6, SLC26A5, SLC26A6, SLC27A4, SLC27A5, SLC29A1, SLC29A2, SLC2A10, SLC2A11, SLC2A12, SLC2A13, SLC2A3, SLC2A7, SLC2A8, SLC30A10, SLC30A4,
SLC30A5, SLC30A6, SLC30A7, SLC30A9, SLC31A1, SLC31A2, SLC33A1, SLC33A2, SLC34A1, SLC35A1, SLC35A3, SLC35A4, SLC35A5, SLC35B1, SLC35B2, SLC35B4, SLC35D1, SLC35D4, SLC35E1, SLC35E3, SLC35E4, SLC35F2, SLC35F3, SLC35F5, SLC35F6,
SLC35G1, SLC35H1, SLC36A1, SLC36A4, SLC37A2, SLC37A3, SLC38A1, SLC38A10, SLC38A12, SLC38A6, SLC38A9, SLC39A1, SLC39A10, SLC39A11, SLC39A13, SLC39A3, SLC39A5, SLC39A6, SLC39A7, SLC39A8, SLC39A9, SLC3A2, SLC41A2, SLC43A1, SLC43A2,
SLC44A1, SLC46A2, SLC48A1, SLC49A4, SLC4A11, SLC4A1AP, SLC4A7, SLC4A8, SLC50A1, SLC5A11, SLC5A3, SLC5A6, SLC60A2, SLC66A1LP, SLC66A3, SLC67A2, SLC6A1, SLC6A14, SLC6A6, SLC71A1, SLC75A1, SLC7A1, SLC7A11, SLC7A6OS, SLC7A7,
SLC9A1, SLC9A5, SLC9A6, SLC9A8, SLC9B1, SLC9B2, SLC9D1, SLCO2B1, SLCO5A1, SLF1, SLF2, SLFN11, SLFN12, SLFN12L, SLFN13, SLFN5, SLIRP, SLIRP-OT1, SLIT1, SLK, SLPI, SLTM, SLU7, SLX4, SLX4IP,
SLX9, SMAD1, SMAD2, SMAD3, SMAD5, SMAD6, SMAGP, SMAP1, SMARCA2, SMARCA4, SMARCA5, SMARCAD1, SMARCAL1, SMARCC1, SMARCC2, SMARCD1, SMARCD2, SMARCE1, SMC1A, SMC1B, SMC2, SMC3, SMC4, SMC5, SMC6,
SMCHD1, SMCO4, SMCR8, SMDT1, SMG1, SMG5, SMG6, SMG7, SMG8, SMG9, SMIM12, SMIM13, SMIM14, SMIM15, SMIM19, SMIM20, SMIM26, SMIM28, SMIM29, SMIM30, SMIM31, SMIM7, SMIM8, SMNDC1, SMPD1,
SMPD2, SMPD4, SMPDL3A, SMPDL3B, SMTN, SMU1, SMUG1, SMURF1, SMURF2, SMYD2, SMYD4, SMYD5, SNAI1, SNAP23, SNAP29, SNAP47, SNAPC1, SNAPC2, SNAPC3, SNAPC4, SNAPC5, SNAPIN, SNCB, SND1, SNF8,
SNIP1, SNN, SNRK, SNRNP200, SNRNP25, SNRNP27, SNRNP35, SNRNP40, SNRNP70, SNRPA1, SNRPB, SNRPB2, SNRPC, SNRPD1, SNRPD3, SNRPE, SNRPF, SNRPG, SNTB2, SNU13, SNUPN, SNW1, SNX1, SNX10, SNX11,
SNX13, SNX14, SNX15, SNX16, SNX17, SNX19, SNX2, SNX21, SNX25, SNX27, SNX29, SNX3, SNX30, SNX31, SNX33, SNX4, SNX5, SNX6, SNX7, SNX8, SOAT1, SOBP, SOCS1, SOCS2, SOCS3,
SOCS4, SOCS5, SOCS6, SOCS7, SOD1, SOD2, SOHLH2, SON, SORBS2, SORL1, SORT1, SOS1, SOS2, SOST, SOWAHB, SOWAHC, SOX12, SOX13, SOX5, SOX6, SOX7, SP1, SP110, SP140L, SP2,
SP3, SP4, SP5, SP8, SPA17, SPACA5, SPACA6, SPACA9, SPAG1, SPAG16, SPAG4, SPAG5, SPAG7, SPAG9, SPART, SPAST, SPATA1, SPATA17, SPATA2, SPATA20, SPATA24, SPATA32, SPATA33, SPATA4, SPATA6L,
SPATS2, SPATS2L, SPCS1, SPCS2, SPCS3, SPDEF, SPEF2, SPEN, SPESP1, SPG11, SPG7, SPHK1, SPHK2, SPICE1, SPIN1, SPIN2A, SPIN2B, SPIN3, SPIN4, SPINDOC, SPINK8, SPINT2, SPNS1, SPOP, SPOPL,
SPOUT1, SPPL2A, SPPL2B, SPRED1, SPRED2, SPRED3, SPRING, SPRTN, SPRY1, SPRY2, SPRYD3, SPRYD4, SPRYD7, SPSB2, SPTBN4, SPTLC1, SPTLC2, SPTLC3, SPTSSA, SPTSSB, SQLE, SRC, SRCAP, SRD5A1, SRD5A3,
SREBF1, SREBF2, SREK1, SREK1IP1, SRF, SRFBP1, SRGAP1, SRGAP3, SRGN, SRI, SRM, SRP14, SRP19, SRP54, SRP68, SRP72, SRP9, SRPK2, SRPRA, SRPRB, SRR, SRRD, SRRM1, SRRM2, SRRM4,
SRRM5, SRRT, SRSF1, SRSF10, SRSF11, SRSF2, SRSF3, SRSF4, SRSF6, SRSF7, SRSF9, SRXN1, SS18L2, SSB, SSBP1, SSBP2, SSBP3, SSBP4, SSC4D, SSH2, SSNA1, SSR2, SSR3, SSRP1, SSTR5,
SSU72, SSX2IP, ST13, ST20, ST3GAL1, ST3GAL2, ST3GAL3, ST3GAL4, ST3GAL6, ST6GAL2, ST6GALNAC1, ST7, ST8SIA4, STAG1, STAG2, STAM, STAMBP, STAP2, STAR, STARD10, STARD3, STARD3NL, STARD4, STARD5, STARD6,
STARD7, STARD9, STAT1, STAT2, STAT3, STAT5B, STAT6, STAU1, STAU2, STBD1, STC2, STEAP2, STEAP4, STEEP1, STIL, STIM1, STIM2, STIP1, STK10, STK11IP, STK16, STK17A, STK17B, STK24, STK3,
STK32C, STK33, STK36, STK38L, STK4, STK40, STKLD1, STMN3, STMP1, STN1, STOML2, STON2, STOX1, STOX2, STPG1, STPG2, STRADA, STRADB, STRAP, STRBP, STRIP1, STRN, STRN3, STT3B, STUM,
STX10, STX12, STX16, STX16-NPEPL1, STX17, STX18, STX19, STX2, STX4, STX5, STX7, STXBP3, STXBP4, STXBP5, STXBP5L, STYK1, STYX, STYXL1, SUB1, SUCLA2, SUCLG2, SUCO, SUDS3, SUFU, SUGCT,
SUGT1, SULF1, SULF2, SULT6B1, SUMF1, SUMF2, SUMO1, SUPT16H, SUPT20H, SUPT3H, SUPT5H, SUPT6H, SUPT7L, SUPV3L1, SURF1, SURF2, SURF4, SURF6, SUSD4, SUV39H2, SUZ12, SVBP, SVOP, SWSAP1, SWT1,
SYAP1, SYCE2, SYCE3, SYCP2, SYF2, SYK, SYMPK, SYN2, SYN3, SYNCRIP, SYNE1, SYNE2, SYNE4, SYNGR4, SYNJ1, SYNJ2BP, SYNJ2BP-COX16, SYNRG, SYPL1, SYS1, SYS1-DBNDD2, SYT17, SYT4, SYT7, SYTL1,
SYTL2, SYTL5, SYVN1, SZRD1, SZT2, TAB1, TAB2, TACC1, TACO1, TACSTD2, TADA1, TADA3, TAF1, TAF10, TAF11, TAF12, TAF13, TAF15, TAF1A, TAF1B, TAF1C, TAF1D, TAF2, TAF3, TAF4,
TAF4B, TAF5, TAF5L, TAF6, TAF7, TAF8, TAF9, TAF9B, TAFAZZIN, TAGLN, TAGLN2, TAL2, TALDO1, TANGO6, TANK, TAOK1, TAOK2, TAOK3, TAP1, TAP2, TAPBP, TAPBPL, TAPT1, TARBP1, TARBP2,
TARDBP, TARS1, TARS2, TAS1R1, TAS2R14, TASOR, TASOR2, TASP1, TATDN1, TATDN2, TATDN3, TAX1BP1, TAX1BP3, TBC1D10B, TBC1D10C, TBC1D12, TBC1D13, TBC1D14, TBC1D15, TBC1D16, TBC1D17, TBC1D19, TBC1D2, TBC1D20, TBC1D22A,
TBC1D22B, TBC1D23, TBC1D30, TBC1D31, TBC1D32, TBC1D4, TBC1D5, TBC1D7, TBC1D8, TBC1D9, TBCA, TBCB, TBCC, TBCCD1, TBCD, TBCE, TBCEL, TBCK, TBK1, TBL1X, TBL1XR1, TBL2, TBL3, TBP, TBPL1,
TBXAS1, TCAF1, TCAIM, TCAP, TCEA1, TCEAL1, TCEANC, TCEANC2, TCERG1, TCF12, TCF19, TCF25, TCF3, TCF4, TCHP, TCIM, TCIRG1, TCP1, TCP11L2, TCTA, TCTN1, TCTN2, TCTN3, TDG, TDP1,
TDP2, TDRD10, TDRD3, TDRKH, TEAD1, TEAD2, TEAD4, TEC, TECPR1, TECPR2, TEDC1, TEF, TEFM, TEN1, TENM3, TENT2, TENT4B, TENT5A, TEP1, TEPSIN, TERF1, TERF2IP, TESK1, TET1, TET2,
TEX10, TEX12, TEX14, TEX2, TEX22, TEX261, TEX264, TEX30, TEX36, TEX38, TEX9, TF, TFAM, TFAP2A, TFB1M, TFB2M, TFCP2, TFDP1, TFDP2, TFEB, TFF1, TFF3, TFG, TFIP11, TFPT,
TFRC, TGDS, TGFB3, TGFBR1, TGFBRAP1, TGIF1, TGIF2, TGM5, TGOLN2, TGS1, THADA, THAP1, THAP10, THAP11, THAP12, THAP3, THAP4, THAP5, THAP7, THAP9, THBS3, THBS4, THEM4, THEM6, THNSL1,
THOC1, THOC2, THOC3, THOC5, THOC6, THOP1, THRA, THRAP3, THRB, THSD4, THSD8, THTPA, THUMPD1, THUMPD2, THUMPD3, THYN1, TIA1, TIAL1, TICAM2, TICRR, TIFA, TIGD1, TIGD2, TIGD3, TIGD4,
TIGD5, TIGD6, TIGD7, TIMCC, TIMELESS, TIMM10, TIMM10B, TIMM13, TIMM17A, TIMM21, TIMM22, TIMM23, TIMM29, TIMM50, TIMM8A, TIMM8B, TIMM9, TIMMDC1, TIMP1, TINF2, TIPIN, TIPRL, TIRAP, TJAP1, TJP1,
TJP2, TK2, TKFC, TKT, TLCD1, TLCD3A, TLCD3B, TLCD4, TLCD4-RWDD3, TLCD5, TLE1, TLE3, TLK1, TLN1, TLN2, TLNRD1, TLR1, TLR3, TM2D1, TM2D2, TM2D3, TM4SF1, TM7SF2, TM7SF3, TM9SF1,
TM9SF3, TM9SF4, TMA16, TMA7, TMBIM4, TMC6, TMCC1, TMCO1, TMCO4, TMCO6, TMED1, TMED10, TMED2, TMED4, TMED5, TMED7, TMED8, TMED9, TMEM106B, TMEM106C, TMEM109, TMEM115, TMEM116, TMEM117, TMEM120B,
TMEM125, TMEM126A, TMEM126B, TMEM127, TMEM128, TMEM131, TMEM132A, TMEM134, TMEM135, TMEM138, TMEM140, TMEM141, TMEM143, TMEM14A, TMEM14B, TMEM14C, TMEM150C, TMEM154, TMEM158, TMEM160, TMEM161B, TMEM164, TMEM167B, TMEM168, TMEM169,
TMEM170A, TMEM175, TMEM177, TMEM178A, TMEM178B, TMEM179B, TMEM18, TMEM181, TMEM182, TMEM183A, TMEM184C, TMEM185A, TMEM185B, TMEM186, TMEM187, TMEM192, TMEM198, TMEM203, TMEM208, TMEM209, TMEM210, TMEM214, TMEM217, TMEM218, TMEM220,
TMEM222, TMEM223, TMEM230, TMEM231, TMEM232, TMEM234, TMEM237, TMEM238, TMEM242, TMEM245, TMEM248, TMEM25, TMEM250, TMEM253, TMEM254, TMEM255A, TMEM256, TMEM256-PLSCR3, TMEM259, TMEM26, TMEM260, TMEM263, TMEM265, TMEM267, TMEM33,
TMEM35B, TMEM37, TMEM38A, TMEM38B, TMEM39A, TMEM39B, TMEM41A, TMEM41B, TMEM42, TMEM43, TMEM44, TMEM50A, TMEM50B, TMEM51, TMEM52, TMEM59, TMEM60, TMEM62, TMEM63A, TMEM63B, TMEM64, TMEM65, TMEM67, TMEM68, TMEM69,
TMEM70, TMEM72, TMEM79, TMEM82, TMEM86A, TMEM87A, TMEM87B, TMEM97, TMEM98, TMEM9B, TMF1, TMIGD1, TMOD1, TMPO, TMPPE, TMPRSS11F, TMPRSS13, TMPRSS4, TMSB15A, TMSB15B, TMSB4X, TMT1B, TMTC2, TMTC3, TMTC4,
TMUB2, TMX1, TMX2, TMX3, TMX4, TNFAIP1, TNFAIP8, TNFRSF10A, TNFRSF10B, TNFRSF11B, TNFRSF21, TNFSF10, TNFSF11, TNFSF13, TNFSF13B, TNIK, TNIP1, TNIP2, TNIP3, TNKS, TNKS2, TNNC2, TNNI3K, TNPO1, TNPO3,
TNRC18, TNRC6A, TNRC6B, TOB2, TOE1, TOGARAM1, TOMM20, TOMM20L, TOMM22, TOMM34, TOMM40, TOMM5, TOMM6, TOMM7, TOMM70, TONSL, TOP1, TOP2A, TOP2B, TOP3A, TOP3B, TOP6BL, TOPBP1, TOPORS, TOR1A,
TOR1AIP1, TOR1AIP2, TOR1B, TOR2A, TP53BP1, TP53BP2, TP53INP1, TP53INP2, TPCN1, TPCN2, TPD52, TPD52L2, TPGS1, TPGS2, TPK1, TPM1, TPM4, TPMT, TPP1, TPP2, TPR, TPRA1, TPRG1L, TPRKB, TPRN,
TPST1, TPST2, TPT1, TPX2, TRA2A, TRABD, TRABD2B, TRADD, TRAF3IP2, TRAF4, TRAF6, TRAF7, TRAFD1, TRAIP, TRAJ37, TRAJ38, TRAK1, TRAK2, TRAM1, TRAM2, TRAP1, TRAPPC10, TRAPPC11, TRAPPC12, TRAPPC13,
TRAPPC14, TRAPPC2, TRAPPC2B, TRAPPC3, TRAPPC4, TRAPPC5, TRAPPC6B, TRAPPC8, TRDMT1, TRERF1, TREX1, TRGJP, TRGV1, TRGV8, TRGV9, TRIAP1, TRIB1, TRIB3, TRIM11, TRIM14, TRIM21, TRIM23, TRIM24, TRIM25, TRIM26,
TRIM27, TRIM28, TRIM32, TRIM33, TRIM35, TRIM36, TRIM37, TRIM39, TRIM4, TRIM41, TRIM44, TRIM45, TRIM46, TRIM47, TRIM5, TRIM52, TRIM56, TRIM59, TRIM6, TRIM6-TRIM34, TRIM66, TRIM69, TRIM7, TRIO, TRIOBP,
TRIP10, TRIP12, TRIP13, TRIP4, TRIQK, TRIR, TRIT1, TRMO, TRMT1, TRMT10B, TRMT10C, TRMT11, TRMT112, TRMT13, TRMT1L, TRMT2A, TRMT44, TRMT5, TRMT6, TRMT61B, TRMU, TRNAU1AP, TRNP1, TRNT1, TRPC4AP,
TRPM1, TRPM2, TRPM6, TRPM7, TRPS1, TRPV2, TRPV3, TRUB1, TRUB2, TSC1, TSC2, TSC22D1, TSC22D4, TSEN15, TSEN2, TSEN34, TSEN54, TSFM, TSG101, TSGA10, TSHR, TSHZ1, TSHZ2, TSKU, TSLIG1,
TSLIG2, TSLIG3A, TSLIG3B, TSLIG3C, TSLP, TSN, TSNARE1, TSNAX, TSNAX-DISC1, TSNAXIP1, TSPAN1, TSPAN10, TSPAN12, TSPAN13, TSPAN16, TSPAN17, TSPAN18, TSPAN19, TSPAN2, TSPAN3, TSPAN31, TSPAN33, TSPAN4, TSPAN5, TSPAN6,
TSPO, TSPYL1, TSPYL4, TSR2, TSSC4, TSSK6, TSTD1, TSTD2, TTBK2, TTC1, TTC12, TTC13, TTC14, TTC16, TTC17, TTC21A, TTC21B, TTC22, TTC23, TTC23L, TTC27, TTC3, TTC31, TTC32, TTC33,
TTC38, TTC39C, TTC4, TTC5, TTC7A, TTC8, TTC9, TTC9C, TTF1, TTF2, TTI1, TTI2, TTK, TTLL1, TTLL12, TTLL13, TTLL4, TTLL6, TTLL7, TTLL9, TTN, TTPAL, TTR, TTYH2, TTYH3,
TUB, TUBA1B, TUBA8, TUBB4B, TUBB8, TUBD1, TUBE1, TUBG1, TUBG2, TUBGCP2, TUBGCP3, TUBGCP5, TUBGCP6, TUFM, TUFT1, TULP2, TULP3, TULP4, TUSC1, TUSC2, TUT1, TUT7, TVP23B, TWF1, TWF2,
TWNK, TXLNA, TXLNG, TXN, TXN2, TXNDC11, TXNDC12, TXNDC15, TXNDC16, TXNDC5, TXNDC9, TXNL1, TXNL4A, TXNL4B, TXNRD1, TYK2, TYMS, TYRO3, TYROBP, TYSND1, TYW1, TYW1B, TYW3, TYW5, TZMP1,
U2AF1L4, U2AF2, U2SURP, UAP1, UBA2, UBA3, UBA5, UBA52, UBA6, UBA7, UBAC1, UBAC2, UBALD2, UBAP1, UBAP1L, UBAP2, UBAP2L, UBB, UBC, UBE2A, UBE2B, UBE2C, UBE2D1, UBE2D3, UBE2D4,
UBE2E1, UBE2E2, UBE2E3, UBE2F, UBE2F-SCLY, UBE2G1, UBE2G2, UBE2H, UBE2I, UBE2J2, UBE2K, UBE2L3, UBE2L5, UBE2L6, UBE2M, UBE2N, UBE2Q1, UBE2Q2, UBE2R2, UBE2S, UBE2T, UBE2V1, UBE2V2, UBE2W, UBE2Z,
UBE3A, UBE3B, UBE3C, UBE3D, UBE4A, UBE4B, UBFD1, UBIAD1, UBL5, UBL7, UBLCP1, UBN1, UBN2, UBOX5, UBP1, UBQLN1, UBQLN2, UBQLN4, UBR1, UBR2, UBR3, UBR4, UBR5, UBR7, UBTD1,
UBTD2, UBTF, UBXN1, UBXN2A, UBXN2B, UBXN4, UBXN7, UCHL1, UCHL3, UCHL5, UCKL1, UEVLD, UFC1, UFD1, UFL1, UFM1, UFSP1, UFSP2, UGCG, UGDH, UGGT1, UGGT2, UGT8, UHMK1, UHRF2,
UIMC1, ULBP1, ULBP3, ULK2, ULK3, ULK4, UMAD1, UMPS, UNC13A, UNC13B, UNC45A, UNC50, UNC5A, UNC5B, UNC5C, UNC79, UNC80, UNG, UNK, UPF1, UPF2, UPF3A, UPP2, UQCC1, UQCC2,
UQCC3, UQCC6, UQCR10, UQCR11, UQCRB, UQCRC1, UQCRC2, UQCRH, UQCRQ, URB1, URB2, URGCP, URGCP-MRPS24, URM1, UROD, UROS, USB1, USE1, USF1, USF3, USH1C, USHBP1, USO1, USP1, USP10,
USP12, USP13, USP14, USP15, USP16, USP19, USP2, USP20, USP21, USP22, USP24, USP28, USP3, USP30, USP31, USP33, USP34, USP35, USP37, USP38, USP39, USP40, USP42, USP43, USP46,
USP47, USP48, USP49, USP53, USP54, USP7, USP8, USP9X, USPL1, UTP11, UTP14A, UTP15, UTP20, UTP23, UTP25, UTP3, UTP4, UTP6, UTRN, UTS2B, UVRAG, UVSSA, UXS1, UXT, VAC14,
VAMP1, VAMP4, VAMP8, VANGL1, VAPA, VAPB, VARS1, VASP, VAV3, VAX2, VCF1, VCP, VCPIP1, VCPKMT, VDAC1, VDAC2, VDAC3, VEGFC, VEPH1, VEZF1, VEZT, VGLL4, VIL1, VILL, VIPAS39,
VIPR1, VIPR2, VIRMA, VKORC1L1, VMA12, VMA22, VMAC, VMP1, VOPP1, VPS11, VPS13B, VPS13C, VPS13D, VPS16, VPS18, VPS25, VPS26B, VPS26C, VPS28, VPS29, VPS33A, VPS33B, VPS36, VPS37A, VPS37B,
VPS37C, VPS37D, VPS39, VPS41, VPS45, VPS4A, VPS4B, VPS50, VPS51, VPS52, VPS53, VPS8, VPS9D1, VRK1, VRK3, VRTN, VSIG10, VSIG10L, VSNL1, VSTM2A, VSTM5, VTA1, VTI1A, VTI1B, VWA1,
VWA2, VWA3B, VWA8, VWDE, VXN, WAC, WAPL, WARS1, WAS, WASF1, WASHC2C, WASHC4, WASHC5, WASL, WBP1, WBP11, WBP2NL, WBP4, WDCP, WDFY1, WDFY2, WDFY3, WDHD1, WDPCP, WDR11,
WDR12, WDR13, WDR17, WDR18, WDR19, WDR20, WDR25, WDR26, WDR27, WDR3, WDR31, WDR33, WDR35, WDR36, WDR37, WDR38, WDR4, WDR41, WDR43, WDR44, WDR45, WDR45B, WDR47, WDR48, WDR53,
WDR54, WDR55, WDR59, WDR5B, WDR6, WDR62, WDR7, WDR70, WDR73, WDR74, WDR75, WDR77, WDR82, WDR83, WDR83OS, WDR87, WDR89, WDR90, WDR91, WDR93, WDSUB1, WDTC1, WFDC3, WHAMM, WHR1,
WIPF2, WIZ, WNK1, WNK4, WNT10A, WNT2, WNT2B, WNT5A, WNT9B, WRAP53, WRAP73, WRN, WRNIP1, WSB1, WSB2, WTAP, WWC1, WWOX, WWP1, WWP2, WWTR1, XAB2, XBP1, XDH, XKR6,
XKR9, XPA, XPC, XPNPEP3, XPO1, XPO4, XPO5, XPO6, XPO7, XPOT, XPR1, XRCC1, XRCC2, XRCC3, XRCC4, XRCC5, XRCC6, XRN1, XRN2, XRRA1, XTBD1, XXYLT1, XYLB, XYLT2, YAE1,
YAF2, YAP1, YARS1, YARS2, YBEY, YBX1, YBX3, YDJC, YEATS4, YES1, YIF1A, YIF1B, YIPF1, YIPF2, YIPF3, YIPF4, YIPF5, YIPF7, YJU2, YJU2B, YKT6, YLPM1, YME1L1, YOD1, YPEL1,
YPEL2, YPEL3, YPEL5, YTHDC1, YTHDC2, YTHDF1, YTHDF2, YTHDF3, YWHAB, YWHAE, YWHAG, YWHAQ, YWHAZ, YY1, YY1AP1, ZAR1L, ZBED11, ZBED3, ZBED4, ZBED5, ZBED8, ZBED8L, ZBTB1, ZBTB10, ZBTB14,
ZBTB16, ZBTB17, ZBTB18, ZBTB20, ZBTB22, ZBTB25, ZBTB26, ZBTB3, ZBTB32, ZBTB34, ZBTB35, ZBTB37, ZBTB38, ZBTB4, ZBTB40, ZBTB41, ZBTB43, ZBTB48, ZBTB49, ZBTB6, ZBTB7B, ZBTB7C, ZBTB8A, ZBTB8B, ZC2HC1A,
ZC2HC1C, ZC3H10, ZC3H11D, ZC3H12C, ZC3H12D, ZC3H13, ZC3H14, ZC3H15, ZC3H18, ZC3H3, ZC3H4, ZC3H6, ZC3H7A, ZC3H7B, ZC3H8, ZC3HAV1, ZC3HC1, ZC4H2, ZCCHC10, ZCCHC17, ZCCHC2, ZCCHC4, ZCCHC7, ZCCHC8, ZCCHC9,
ZCRB1, ZCWPW1, ZCWPW2, ZDHHC12, ZDHHC14, ZDHHC15, ZDHHC16, ZDHHC17, ZDHHC18, ZDHHC2, ZDHHC21, ZDHHC23, ZDHHC24, ZDHHC3, ZDHHC4, ZDHHC5, ZDHHC6, ZDHHC7, ZDHHC9, ZEB1, ZEB2, ZER1, ZFAND1, ZFAND2B, ZFAND3,
ZFAND4, ZFAND5, ZFAND6, ZFAT, ZFHX2, ZFHX3, ZFHX4, ZFP1, ZFP14, ZFP3, ZFP30, ZFP36L1, ZFP37, ZFP62, ZFP64, ZFP69, ZFP82, ZFP90, ZFP91, ZFP91-CNTF, ZFPL1, ZFPM2, ZFR, ZFX, ZFYVE1,
ZFYVE16, ZFYVE19, ZFYVE21, ZFYVE26, ZFYVE27, ZFYVE28, ZFYVE9, ZG16B, ZGPAT, ZGRF1, ZHX1, ZHX1-C8orf76, ZHX2, ZHX3, ZKSCAN1, ZKSCAN2, ZKSCAN3, ZKSCAN4, ZKSCAN8, ZMAT2, ZMAT3, ZMAT5, ZMIZ2, ZMPSTE24, ZMYM2,
ZMYM3, ZMYM4, ZMYM5, ZMYM6, ZMYND11, ZMYND12, ZMYND15, ZMYND19, ZMYND8, ZNF10, ZNF106, ZNF107, ZNF114, ZNF117, ZNF12, ZNF121, ZNF124, ZNF133, ZNF134, ZNF135, ZNF136, ZNF138, ZNF14, ZNF140, ZNF141,
ZNF142, ZNF143, ZNF146, ZNF148, ZNF16, ZNF160, ZNF165, ZNF169, ZNF17, ZNF174, ZNF175, ZNF177, ZNF18, ZNF180, ZNF181, ZNF182, ZNF184, ZNF189, ZNF19, ZNF195, ZNF2, ZNF20, ZNF200, ZNF202, ZNF207,
ZNF211, ZNF212, ZNF213, ZNF217, ZNF219, ZNF221, ZNF222, ZNF224, ZNF226, ZNF227, ZNF229, ZNF23, ZNF230, ZNF232, ZNF233, ZNF234, ZNF235, ZNF236, ZNF24, ZNF248, ZNF25, ZNF250, ZNF251, ZNF254, ZNF256,
ZNF26, ZNF260, ZNF263, ZNF264, ZNF266, ZNF267, ZNF268, ZNF274, ZNF276, ZNF277, ZNF28, ZNF280C, ZNF280D, ZNF281, ZNF282, ZNF283, ZNF284, ZNF285, ZNF292, ZNF296, ZNF30, ZNF300, ZNF302, ZNF304, ZNF311,
ZNF317, ZNF318, ZNF319, ZNF320, ZNF321P, ZNF322, ZNF324B, ZNF326, ZNF329, ZNF331, ZNF333, ZNF335, ZNF337, ZNF33A, ZNF33B, ZNF34, ZNF345, ZNF346, ZNF35, ZNF350, ZNF354B, ZNF362, ZNF37A, ZNF382, ZNF383,
ZNF384, ZNF385C, ZNF385D, ZNF391, ZNF394, ZNF396, ZNF397, ZNF398, ZNF404, ZNF407, ZNF408, ZNF41, ZNF410, ZNF414, ZNF416, ZNF417, ZNF418, ZNF419, ZNF420, ZNF425, ZNF426, ZNF428, ZNF43, ZNF431, ZNF432,
ZNF433, ZNF436, ZNF438, ZNF439, ZNF44, ZNF440, ZNF441, ZNF442, ZNF444, ZNF45, ZNF451, ZNF460, ZNF461, ZNF468, ZNF473, ZNF48, ZNF483, ZNF484, ZNF487, ZNF490, ZNF491, ZNF493, ZNF500, ZNF501, ZNF502,
ZNF506, ZNF507, ZNF510, ZNF511, ZNF511-PRAP1, ZNF513, ZNF514, ZNF516, ZNF518A, ZNF519, ZNF521, ZNF524, ZNF525, ZNF526, ZNF527, ZNF528, ZNF529, ZNF530, ZNF532, ZNF540, ZNF543, ZNF544, ZNF547, ZNF548, ZNF549,
ZNF550, ZNF551, ZNF552, ZNF554, ZNF555, ZNF557, ZNF558, ZNF561, ZNF562, ZNF563, ZNF564, ZNF565, ZNF566, ZNF567, ZNF568, ZNF569, ZNF57, ZNF570, ZNF571, ZNF572, ZNF576, ZNF579, ZNF580, ZNF581, ZNF582,
ZNF583, ZNF584, ZNF585A, ZNF585B, ZNF586, ZNF587B, ZNF589, ZNF592, ZNF593, ZNF594, ZNF596, ZNF598, ZNF599, ZNF600, ZNF605, ZNF606, ZNF607, ZNF608, ZNF609, ZNF610, ZNF611, ZNF613, ZNF614, ZNF615, ZNF616,
ZNF619, ZNF620, ZNF621, ZNF622, ZNF623, ZNF625, ZNF625-ZNF20, ZNF626, ZNF627, ZNF628, ZNF630, ZNF639, ZNF641, ZNF644, ZNF646, ZNF649, ZNF654, ZNF655, ZNF66, ZNF664, ZNF667, ZNF668, ZNF669, ZNF670, ZNF670-ZNF695,
ZNF671, ZNF674, ZNF675, ZNF677, ZNF680, ZNF681, ZNF682, ZNF687, ZNF688, ZNF689, ZNF69, ZNF691, ZNF692, ZNF695, ZNF696, ZNF697, ZNF699, ZNF7, ZNF70, ZNF700, ZNF701, ZNF704, ZNF706, ZNF707, ZNF708,
ZNF709, ZNF710, ZNF711, ZNF713, ZNF714, ZNF717, ZNF718, ZNF721, ZNF724, ZNF736, ZNF737, ZNF738, ZNF74, ZNF740, ZNF75A, ZNF76, ZNF763, ZNF764, ZNF765, ZNF766, ZNF768, ZNF77, ZNF770, ZNF771, ZNF772,
ZNF773, ZNF774, ZNF775, ZNF776, ZNF778, ZNF780A, ZNF780B, ZNF781, ZNF782, ZNF783, ZNF784, ZNF785, ZNF786, ZNF787, ZNF789, ZNF79, ZNF790, ZNF791, ZNF792, ZNF793, ZNF8, ZNF800, ZNF805, ZNF808, ZNF81,
ZNF813, ZNF814, ZNF816, ZNF821, ZNF823, ZNF827, ZNF829, ZNF83, ZNF830, ZNF835, ZNF836, ZNF837, ZNF839, ZNF84, ZNF841, ZNF843, ZNF844, ZNF846, ZNF85, ZNF850, ZNF852, ZNF860, ZNF862, ZNF875, ZNF878,
ZNF880, ZNF891, ZNF91, ZNF92, ZNFX1, ZNHIT2, ZNHIT3, ZNHIT6, ZNRD2, ZNRF1, ZNRF2, ZNRF3, ZP1, ZPBP2, ZRANB2, ZRANB3, ZRSR2, ZSCAN1, ZSCAN12, ZSCAN16, ZSCAN2, ZSCAN20, ZSCAN21, ZSCAN22, ZSCAN23,
ZSCAN25, ZSCAN26, ZSCAN30, ZSCAN31, ZSCAN32, ZSCAN5A, ZSCAN9, ZSWIM1, ZSWIM2, ZSWIM3, ZSWIM4, ZSWIM7, ZSWIM8, ZSWIM9, ZUP1, ZW10, ZWILCH, ZWINT, ZXDC, ZZEF1, ZZZ3
